Organism: Homo sapiens
Source: ChEA3 tissue library, retina
Content: genes co-expressed with the factor in samples of this tissue

Co-expressed genes (300):
MTCO1P9 OR10H3 RP11-15J23.1 LILRB5 MTND2P24 SLC36A3 ACSM3 MTND3P2 MTND1P11 TERB1 G6PC1 NBPF6 HNRNPA1P73 ANP32D RAET1E AKR1B10P2 CYP3A43 RP11-15B24.5 RP11-548K12.2 MTND2P21 OVCH1 GEMIN6 HNRNPA3P11 PTCHD1 HRH4
RPS2P45 KRTAP21-4P GOLGA2P9 OR10G3 RP11-30P21.2 SPATA31A7 AKAP4 TRBV7-3 UBE2L5 SFT2D3 OR4K8P HSD3B1 CFAP97D1 PYHIN5P GALNTL5 DMBT1L1 RP11-726G23.12 CSTL1 RP11-1109M24.14 GGT3P AC115115.4 CCDC63 OR4C5 CRTAM ADAM18
AC004381.8 HMGB1P32 OR7E115P NLRP12 ADAM2 RP1-130L23.1 TLX1 SLC15A1 OR4C7P GRAP2 MTND3P3 HLA-DRB6 SPATA31G1 HNRNPA3P4 CXorf51B OR52A1 DDX3P3 EXD1 AC110926.4 POLR1G MTND5P7 TCAM1P CYP2A6 GOLGA6A AXDND1
ZNF345 F9 UGT1A7 RPL34P3 CTD-2132H18.5 CTD-2613O8.1 LDLRAD1 SPACA7 FAM110D TNFSF14 OR4A2P OR5I1 RP11-60C6.3 SPIN2A FAM221B SSX2B ANTXRL FAM227B IGHVII-44-3 RP1-223H12.5 CASP5 SSX1 BEND2 OR2M7 GFRAL
HTR3A TRPC6P1 KRT126P MTCYBP3 MTCO3P5 ACSM5 TSGA13 OR1J1 RP11-467J12.4 MTND3P25 C8orf74 CASP1P2 AC079325.6 LRRC25 RP11-77H9.1 RP11-403F21.4 OR52W1 OR1L8 LINC03042 SPDYE22P MS4A8 RP11-760D2.13 RP11-294C11.8 RP11-353N4.5 MTND4P26
AC010967.1 SCUBE2 MTND6P2 FTLP6 UBTFL11 DNM1P34 MTCYBP11 RP11-88L20.1 AC015922.5 KLK4 MTCO2P9 ALG1L2 DEFB129 GAGE1 KIR2DS2 MTND2P22 USP29 LRRC69 CIBAR1P2 EXOC3L2 FOXI2 A1CF AC093166.3 RP11-461G12.2 RAB6C-AS1
RP11-177B4.1 ARGFX ZNF479 GOLGA6L1 RP11-526D8.7 SPATA31C1 C11orf40 OR10K2 ERP27 IGHVII-20-3 ICOS AC107081.1 C8A RP11-226P1.1 MAGEA11 TRIM72 LYPD8 TBC1D21 TRPV6 CRIPTO3 MIXL1 CCR5 SLC7A9 OR6C64P ZNF440
APOC4-APOC2 RP1-190J20.2 RP11-81A1.8 SERPINB4 ITPRID1 SLC2A9 CAGE1 MTND4P30 RP11-189G24.2 CIROZ SPZ1 PBOV1 MTCO2P18 SLC5A12 DRC7 OTOG LRRC37A11P ASGR2 RGSL1 TPRG1 SLC36A2 KRTAP6-3 PTPN7 MTCO1P48 SRRM1P3
MYBPC2 GLULP3 ABCC6P2 AC019109.1 PRSS40A XIRP2 RP11-169K17.2 RP11-536C10.13 SCGB2A2 LDHBP1 NPIPB11 HNRNPA3P2 BP-2189O9.2 CD200R1L PRPF19P1 MTCO2P17 LPAR5 XXBAC-BPG637J10.3 SLC5A1 CYP2A13 ACSM4 RP11-119H12.3 HAMP AC131263.1 SNX29P2
SERPINA9 TMEM52B AC098614.3 MTCO2P1 NCF1 DPEP2 FCRL4 RP11-570L14.1 MTND5P19 NME8 MAP2K4P1 AC016629.7 PIK3R6 RAD9B FNDC7 FAM9B RP11-1016B18.1 BTBD7P1 AC007204.3 CFHR5 FAM27D1 RP11-654F3.1 CD1B MTND6P10 BPIFA4P
HIGD1AP13 ADIPOQ TRBV14 SOST RP11-548K12.1 IGHV3OR16-10 CYP2C18 RP11-666A1.7 GOLGA6D HMGB3P11 TRIM43CP GOLGA8IP IQCJ RP11-16E18.1 RP11-401E5.2 RP11-163O19.16 COX6CP15 PATL2 CH17-132F21.4 DNAJB7 RP11-797H7.1 KB-1980E6.2 RP4-710L4.2 MTND4P10 RERGL
TTLL10 FPR2 KRT42P CTD-3051L14.14 TSBP1 IL22RA2 GRID1 MTCO2P8 IL2RB ALLC CD300LD SCGB2B2 TRIM66 DMC1 OR11H13P RP4-673D20.3 RP11-114G11.3 SCB-64M4.1 MTND1P18 CTD-2014N11.3 RP11-344N17.15 AC140725.7 MYO7B POTEB3 TRIM51FP

Transcription factor: KLF17 (KLF transcription factor 17)
